oocyte/zygote/embryo maturation arrest 1
Homo sapiens, Rat Genome Database disease ontology annotations

An oocyte/zygote/embryo maturation arrest that is characterized by the presence of abnormal oocytes that lack a zona pellucida and that has material basis in homozygous or compound heterozygous mutation in the ZP1 gene on chromosome 11q12.2.

Identifier: DOID:0061303
Synonyms: oocyte maturation defect 1; OOMD1; OZEMA1
Parent terms: is a autosomal recessive disease; is a oocyte/zygote/embryo maturation arrest; is a Female Infertility
Evidence codes: IAGP association of genotype and phenotype

Genes annotated directly (2):
- PABPC1L (poly(A) binding protein cytoplasmic 1 like): IAGP from ClinVar
- ZP1 (zona pellucida glycoprotein 1): IAGP from ClinVar; IAGP from OMIM; IAGP from ClinVar PMID:25741868; 1 more
